C06G3.6
Caenorhabditis elegans, WormEnrichr library PPI Hubs BioGRID 2018

Set type: interaction partners of the named gene

Genes (11):
atn-1, dyb-1, lin-2, mig-5, mrt-2, mtss-1, pbs-6, rabn-5, slfl-5, sorb-1, twnk-1
